intellectual developmental disorder, autosomal dominant 66
Homo sapiens, GenCC gene-disease validity submissions

Identifier: MONDO:0030891

Genes (1):
- ATP2B1 (ATPase plasma membrane Ca2+ transporting 1): moderate (autosomal dominant, Ambry Genetics); limited (autosomal recessive, Ambry Genetics); strong (autosomal dominant, Labcorp Genetics (formerly Invitae)) PMID:15178683 PMID:28135719; moderate (autosomal dominant, G2P) PMID:35358416; 1 more
